# ONCODG1

Organism: Homo sapiens
Source: Harmonizome dataset CCLE Cell Line Gene CNV Profiles
Set type: cell line
Association: gene-cell line associations by copy number variation of gene across cell lines
Measurement: copy number variation by microarray

Oxyphilic papillary thyroid carcinoma cell line. (BRENDA Tissue and Enzyme Source Ontology, BTO_0004847)

High copy number (1437):
CXorf58, LINC00636, LINC00635, KLHL15, ZFX-AS1, APOO, PRDX4, ZFX, EIF2S3, ADK, DUSP29, SAT1, PTCHD1, DUSP13B, KAT6B, STPG3-AS1, STPG3, NELFB, TOR4A, SUPV3L1, HK1, TACR2, HKDC1, TSPAN15, MTRNR2L5,
MIR198, LRRC58, FSTL1, GPR156, NR1I2, GSK3B, IGSF11-AS1, UPK1B, B4GALT4, TEX55, RABL3, NDUFB4, HGD, POLQ, GTF2E1, CD86, CASR, C10orf105, SPOCK2, CHST3, VSIR, EIF4EBP2, UNC5B, ANAPC16, LRRC20,
NPFFR1, NODAL, PSAP, PALD1, DNAJB12, UNC5B-AS1, PRF1, SLC29A3, SGPL1, PCBD1, FAM241B, NEUROG3, SLCO2A1, MIR4788, AMOTL2, RYK, MIR4676, MYLK-AS1, HACD2, ADCY5, MYLK, PDIA5, CCDC14, SEC22A, ROPN1,
MIR5002, CFAP91, COX17, POPDC2, PLA1A, ARHGAP31, CD80, TMEM39A, TIMMDC1, POGLUT1, ADPRH, CSTA, MIX23, MACROH2A2, TYSND1, AIFM2, SAR1A, PPA1, COL13A1, SEMA5B, LOC100129550, SLC49A4, PARP14, HSPBAP1, IFT57,
CD47, KPNA1, PARP15, WDR5B, PARP9, FAM162A, DTX3L, NUDT10, NUDT11, BEX4, IPMK, PHEX-AS1, PHEX, ACOT9, SLF2, KAZALD1, TWNK, MRPL43, SFXN3, MIR608, PDZD7, LZTS2, SEMA4G, LBX1-AS1, LBX1,
TLX1NB, TLX1, ZNF503-AS2, ZNF503, ZNF503-AS1, COMTD1, VDAC2, SAMD8, MIR711, TMEM89, SLC26A6, COL7A1, MIR4793, CELSR3, UQCRC1, UCN2, PFKFB4, DDIT4, TFPT, VSTM1, OSCAR, HNRNPA1P10, TMC4, NDUFA3, PRPF31,
CNOT3, LENG1, TARM1, MBOAT7, TSEN34, LAIR1, LILRB5, MIR3924, LILRA4, LILRA5, LILRB2, ABHD10, TMPRSS7, GCSAM, TAGLN3, MIR567, C3orf52, PLCXD2, PHLDB2, CD96, ZBED2, NECTIN3, NECTIN3-AS1, CIP2A, PCDH15,
TSPAN14, SIDT1, CFAP44, MIR4446, SPICE1, CFAP44-AS1, RMP64, GTPBP8, TBATA, NCKIPSD, IP6K2, NUP210P1, C3orf22, TXNRD3, CHST13, KLF15, UROC1, ZXDC, CFAP100, ALDH1L1-AS1, ALDH1L1-AS2, ALDH1L1, CD200R1L, CD200R1, SLC41A3,
SLC9C1, BTLA, ALG1L1P, FAM86JP, CDC42EP5, LENG9, LENG8, HCLS1, STXBP5L, ILDR1, SLC15A2, EAF2, SLC35A5, ATG3, CCDC80, ASCC1, MICU1, CDH23, PPP3CB, FAM149B1, ECD, NUDT13, P4HA1, MSS51, PLA2G12B,
OIT3, MRPS16, DNAJC9, DNAJC9-AS1, ANXA7, CFAP70, MCU, ROPN1B, ANXA2, FBXO40, PRKAR2A, PAX2, SHISA5, GAGE12C, BEX2, GAGE1, GAGE5, GAGE4, GAGE6, BEX3, TCEAL9, GAGE13, GAGE8, CCDC22, PAGE1,
RAB40A, MIR548AX, FOXP3, PPP1R3F, GAGE7, DGKK, TCEAL3, TCEAL1, TCEAL7, TCEAL5, TCEAL4, TCEAL8, CTPS2, SMS, GAGE12H, GAGE12I, GAGE12J, GAGE12B, GAGE12D, GAGE12E, GAGE12F, GAGE12G, MIR548AJ2, MORF4L2-AS1, CACNA1F,
CCNB3, GAGE2D, AKAP4, GAGE2E, GAGE2A, GAGE2B, GAGE2C, MORF4L2, B3GNT6, OMP, CAPN5, GDPD4, MYO7A, ICE2, ZWINT, MYADM, DPRX, MIR1323, LOC284379, MIR498, MIR512-2, MIR512-1, MIR520E, MIR519E, MIR515-1,
MIR515-2, MIR523, MIR525, MIR520C, MIR520A, MIR521-2, MIR519D, MIR526A1, MIR524, MIR520F, MIR517A, MIR520B, MIR518C, MIR518B, MIR518F, MIR526B, MIR1283-1, MIR519C, MIR517B, MIR520G, MIR520D, MIR516B1, MIR518A2, MIR517C, MIR518D,
MIR522, MIR521-1, MIR518A1, MIR519A1, MIR527, MIR520H, MIR516A1, MIR518E, UMPS, MYH15, HHLA2, MIR4752, MAT1A, DYDC2, DYDC1, CACNG6, CACNG8, MIR935, CACNG7, RPS9, TTYH1, TRAT1, RETNLB, DZIP3, LILRA3,
ACER3, SH2D4B, PRXL2A, MIR5704, GUCY2EP, TSKU, LRRC32, CHCHD6, MIR4796, NAA50, USF3, PLXNA1, BOC, MIR548I1, ZNF331, SEC61A1, ABTB1, PODXL2, MCM2, TPRA1, RAB7A, RHO, CFAP92, H1-8, LOC653712,
ACAD9, GP9, EFCAB12, EFCC1, RAB43, EEFSEC, MBD4, SNORA7B, H1-10-AS1, CNBP, HMCES, COPG1, H1-10, RPL32P3, TRH, IFT122, CD200, TMCC1-DT, MGLL, ARGFX, AP3M1, ZSWIM8-AS1, CHCHD1, NDST2, GLUD1P3,
ZSWIM8, BMS1P4, SEC24C, POFUT4, USP54, AGAP5, MYOZ1, SYNPO2L, GOLGB1, IQCB1, CAMK2G, ISY1, ISY1-RAB43, ASAH1, PLAC9, TMEM254, TMEM254-AS1, EMSY, WNT11, UVRAG, ANXA11, TRERNA1, SPATA2, RNF114, DNAJB8-AS1,
DNAJB8, LOC90246, GATA2, PCM1, SLC9A8, RPN1, LINC01565, PTGIS, SMC1A, RIBC1, MIRLET7F2, MIR98, HSD17B10, KDM5C, HUWE1, TSPYL2, GPR173, THAP12, GAB2, USP35, BMP15, MIR502, PDK3, PAGE4, MIR188,
SUPT20HL1, MIR501, MIR532, MIR362, CLCN5, USP27X-DT, USP27X, MIR500A, MIR500B, MIR660, MIR1283-2, MIR516A2, MIR519B, MIR516B2, MIR526A2, PRKCG, MIR519A2, MUC13, SFTPA2, KALRN, ITGA7, BLOC1S1, BLOC1S1-RDH5, NPHP3-AS1, UBA5,
NPHP3, BFSP2, TF, CDV3, TOPBP1, ACKR4, SRPRB, IGFALS, SPSB3, NUBP2, KCTD21, EME2, MRPS34, NME3, KCTD14, MAPK8IP3, ALG8, NDUFC2-KCTD14, NDUFC2, THRSP, ACAD11, NPHP3-ACAD11, DPPA4, LINC01205, RRAS2,
GUCA1C, ASTE1, PIK3R4, COL6A6, NUDT16, LOC339874, NUDT16L2P, NEK11, VCL, CCDC191, QTRT2, ZNF80, PLAU, C10orf55, DRD3, SPON1, ZDHHC23, MSR1, GRAMD1C, ATP6V1A, OSBPL11, SNX4, COL6A5, PLXND1, LRMDA,
TMCC1, ATP2C1, RUVBL1, MRPL3, SNORA58, DNAJC13, CHM, KBTBD12, MBL1P, SFTPD, LOC100288974, LOC642361, PAK1, LINC00857, SNORD98, KIFBP, DDX21, B4GALT5, TET1, DDX50, ACP3, CCAR1, KCNB1, FGL1, AQP11,
CCDC6, LINC01553, VDR, HDAC7, IQSEC2, MIR5092, HEG1, SLC12A8, ZNF148, LINC00254, HAGH, FAHD1, MEIOB, ZNF598, GFER, HS3ST6, NHERF2, MSRB1, TBL3, TSC2, NPW, SYNGR3, RPL3L, NOXO1, RNF151,
NTHL1, NDUFB10, SNORA64, SNHG9, SNORA10, SNORA78, RPS2, RSF1, AAMDC, INTS4, CLNS1A, KLHL4, SUPT20HL2, PABPC5, LOC729609, BCLAF3, MIR23C, MAP7D2, SPANXN5, XAGE5, S100G, NLRP12, MIR372, MIR373, MIR371B,
MIR371A, FAR1, RAB6B, C3orf36, ITGB5, KCNMA1, CT45A1, TIGIT, MIR568, DPPA2, C3orf85, LINC00488, ANK3, VPS26A, GAP43, LILRB3, MTUS1, BBX, DNA2, HERC4, SIRT1, SLC25A16, STAG1, MIR3134, PBLD,
HNRNPH3, ATOH7, RUFY2, MIR636, METTL23, SRSF2, SNAI1, MFSD11, STOX1, PHF8, XAGE3, SHROOM4, SH3BGRL, HMGN5, PCCB, VPS37A, SYAP1, IL20RB, AS3MT, CYP17A1, CNNM2, CYLC1, RPS6KA6, HDX, BORCS7-ASMT,
BORCS7, SOCS3, MTMR7, BEND3P3, ZBTB20-AS1, SYNGR2, TK1, AFMID, IL40, BIRC5, TMEM235, TMC6, TMC8, ZMIZ1, SSX7, ZMIZ1-AS1, SSX8P, SLC35G2, NCK1, ST6GALNAC1, ZCCHC24, PPIF, RPS24, DLG5, LINC00856,
POLR3A, DLG5-AS1, FGF20, TNRC6C, ANXA2P3, CEP63, KY, ANAPC13, SRGN, PGS1, SLC7A2, PDGFRL, LOC283214, SLC25A36, KLHL14, LILRA6, A4GNT, DNAH17, MYPN, MSL2, JMJD6, PXYLP1, IGSF11, AANAT, CTSE,
UBE2O, SNORD1A, SNORD1B, ST6GALNAC2, NME9, DBR1, ARMC8, SOX14, PRR23B, PRR23C, FOXL2NB, FOXL2, PRR23A, CLDN18, SERPINH1, GSPT2, MAGED1, BMAL1, BTBD10, CNOT7, ZDHHC2, GDPD5, MICU3, DNAJC12, POU3F4,
MXRA7, FAM86HP, SFTPA1, MAP6, MOGAT2, PISRT1, BPESC1, SNORD15B, SNORD15A, KLHL35, RPS3, MRLN, SLC16A9, EPHB1, MANSC1, LOH12CR2, SPSB4, UBE2DNL, POF1B, ZNF711, TIMP2, CEP295NL, NMNAT3, RBP1, RBP2,
SLC35G1, FAM133CP, UBE2D1, TFAM, CISD1, DZIP1L, SNTN, PRICKLE2-AS3, C3orf49, THOC7, PRICKLE2-AS2, PSMD6-AS2, LINC00994, PRICKLE2-AS1, ATXN7, RHBDF2, PRCD, CYGB, MRAS, SNORD1C, SNHG16, RNF7, GRK7, ATP1B3, RHEX,
FBL, LEUTX, DYRK1B, ACTR1A, NFKB2, PSD, FBXL15, CUEDC2, C10orf95-AS1, C10orf95, MIR146B, ZNF546, PSMC4, ZNF780A, ZNF780B, DIPK2A, XRN1, EIF5AL1, SUPT5H, DLL3, TIMM50, PLEKHG2, RPS16, EID2B, LOC100129935,
EID2, SELENOV, LGALS13, GBF1, POP4, MORC1, TRIM42, USP36, COL6A4P2, DGAT2, SLC68A1, ALG1L2, PSMD6, PPP2R3A, RASA2, SYNPR-AS1, SYNPR, DACH2, MRPS22, COPB2, PHYHIPL, EPHA2, FAM13C, PRICKLE2, GJB5,
GJB4, GJB3, GJA4, LRRTM3, ZBTB38, FAIM, CEP70, SPEN-AS1, TMEM51-AS1, MIR4325, ESYT3, RELT, P2RY2, P2RY6, LGALS14, LGALS16, LGALS17A, CLC, PAQR9, LOC100507389, LOC100289361, CHST2, U2SURP, TRIM8, TRPC1,
SLC9A9-AS1, SLC25A20, VSTM2B, UQCRHL, EFHD2, CELA2B, CASP9, CTRC, CELA2A, LOC284395, CDK1, ADAMTS14, SLC25A34, AGMAT, FBLIM1, TMEM82, DNAJC16, SATL1, APOOL, GK5, BMP7, WDR11-DT, TMEM26, ZBTB17, SRARP,
SPEN, PLS1, FAM168A, ARL3, SPO11, MTRNR2L3, ZMYM1, TMEM35B, LOC653160, MIR4744, DYM, SMAD7, CTIF, TFDP2, PIK3CB, CYTH1, SUFU, RTKN2, FCGBP, WBP1L, CCDC178, MIR4530, ZFP36, MED29, PAF1,
SAMD4B, MIR383, RHOBTB1, DDI2, MANSC4, MRPS35, REP15, GMFG, LRFN1, IFNL1, CABCOCO1, TAF1B, MIR1296, JMJD1C-AS1, ZMYM6, MIR548AQ, ATR, HSPB7, FAM131C, CLCNKB, LINC00958, CLCNKA, RASSF10, RAE1, BICC1,
SFXN2, SMIM12, DLGAP3, NRBF2, EGR2, ADO, ZNRD2, ZNRD2-DT, FAM89B, C19orf12, FRMD8, PCOLCE2, ABCD3, ARHGEF17, ARID5B, BOD1L1, PLOD2, PLSCR2, PLSCR5, PLSCR4, MAP3K11, ZIC4, ZIC1, PLSCR1, URI1,
NEAT1, CT45A5, BORCS5, CYS1, KLF11, WDR11, SERTAD3, REEP3, MIR193A, MIR4725, MIR365B, TEAD1, CLSTN2, KCNK7, EHBP1L1, FCHSD2, PLEKHF1, P2RY13, MIR612, MED21, GPD1L, FBXW12, MILR1, MIR5047, MIR3064,
POLG2, RRM2, BMAL2, DDX5, PPFIBP1, SIAH2, CPA3, AGTR1, CPB1, GRHL1, SERTAD1, HIPK4, PRX, PLD3, MIR4724, OR7G3, OR7G1, OR1M1, OR7G2, JMJD1C, TMEM14EP, LINC02877, TREX1, GPR87, RAB11FIP4,
OMG, EVI2B, CCNE1, GPR171, P2RY14, P2RY12, IGSF10, RAB9B, MIR5186, AGBL2, FNBP4, CMTM6, CMTM8, CMTM7, CCDC51, PLXNB1, TMA7, ATRIP, SMCO2, TM7SF3, DYNC1LI1, FGFR1OP2, INTS13, DNAJA3, SPINK8,
NME6, LTBP3, WWTR1-AS1, ERICH6, PECAM1, CEP95, CT45A3, CDIP1, NMRAL1, HMOX2, MBNL1-AS1, SLC48A1, ZNF589, AADACL2, YWHAQ, SCYL1, C19orf47, MIR641, CCNP, TTC9B, MALAT1, FHAD1, ARHGEF26, OR4B1, OR4X1,
OR4X2, EVI2A, AADACP1, CLRN1, CLRN1-AS1, AKT2, PLP1, NUP160, GYG1, PFN2, LOC646903, TEX2, FAM120C, RNF13, ELMOD3, CAPG, BHLHE41, SH2D6, VAMP8, WWTR1, TM4SF4, DHX36, STK38L, DDX53, ANKUB1,
COMMD2, GPR149, P2RY1, RAP2B, SMURF2, RETSAT, TM4SF1, MAP3K10, TM4SF18, HLTF, HLTF-AS1, HPS3, ARHGEF26-AS1, POLR1A, ZCCHC18, LOC286437, SERP1, EIF2A, MME, SSPN, AADAC, MIR4794, ITPR2, MED12L, KAZN,
ATOH8, TMEM31, LOC284950, GLRA4, RBL2, MBNL1, GNLY, SFTPB, ARHGAP29, VAMP5, TMEM150A, C2orf68, RNF181, USP39, ZNF365, MAT2A, LOC100630918, GGCX, CP, TK2, BEAN1, CTNNA3, SUCNR1, ZNF287, TIGAR,
LINC01134, SMIM1, FAM199X, ESX1, GFOD3P, CCDC27, LOC100507537, TSC22D2, LRRC47, DFFB, C1orf174, CEP104, CACHD1, SACK1G, SLC33A1, RASSF8-AS1, PSD4, LOC284661, SELENOT, SHOX2, RSRC1, PRDM2, ERBB4, KCNAB1-AS2, SSR3,
SNHG29, LRRC75A, KCNAB1-AS1, PTPRJ, ZNG1B, TRIM59, GMPS, PLCH1, KCNAB1, GET1, ROR1, OTOL1, WRAP73, TPRG1L, TP73, PRPSAP2, AJAP1, NF1, PDPN, WNK3, RASSF8, SLC5A10, MIR4689, LINC01346, PAX8-AS1,
MIR4417, DFFA, MFSD1, CORT, CENPS-CORT, CENPS, RARRES1, LXN, GFM1, TIPARP-AS1, TIPARP, MLF1, MIR3919, IQCJ, PLEKHM2, KPNA4, SCARNA7, C3orf80, IFT80, MIR15B, MIR16-2, SMC4, ARL14, LOC400736, SPTSSB,
B3GALNT1, VAMP3, UTS2, PER3, PPM1L, PARP11, HMGN1, ZNF624, SLC25A53, MIR551A, ITIH6, PAGE3, USP51, FOXR2, PAGE5, MTRNR2L10, VCF2, MAGEH1, MIR4536-1, ACOT7, MIR4302, ANGPTL7, MTOR-AS1, UBIAD1, RBP7,
TARDBP, MASP2, CIROZ, DRAXIN, MAD2L2, FBXO2, FBXO6, DISP3, PA2G4P4, LINC00886, CLEC18B, SLC66A1LP, PTX3, MIR4632, IL12A, GPR153, HES3, PAX8, RPL22, RNF207, ICMT, CHD5, CFAP107, TBL1XR1, PRAMEF12,
AADACL4, PRAMEF16, LRRC38, SPRN, AADACL3, TNFRSF9, PARK7, SLC47A1, EPN2-AS1, EPN2-IT1, NMD3, STARD10, MIR4692, ATG16L2, PLOD1, MIIP, MFN2, ERRFI1, UBE2U, MIR34A, PLD6, COPS3, DHRS3, KIAA2013, MTOR,
SRM, EXOSC10, TNFRSF8, AGTRAP, MTHFR, UBQLN2, ZXDB, CRACR2A, SNORA11, MAGED2, TSR2, FGD1, PAGE2B, PRMT8, PRAMEF1, GPR157, TMEM108, NMNAT1, PGD, SCHIP1, CASZ1, IQCJ-SCHIP1, FBXO44, PEX14, CCNL1,
LINC00881, LINC00880, RNU6-48P, TNFRSF1B, VEPH1, CDRT4, KCNAB2, RNF112, PRAMEF17, FLCN, B9D1, MIR1180, MFAP4, MAPK7, PRAMEF14, PRAMEF15, PRAMEF9, MIR3973, RASD1, NT5M, MED9, HES2, ESPN, MIR4252, MISO1,
MPRIP, TNFRSF13B, UBE4B, CLCN6, NPPA, NPPA-AS1, NPPB, ZXDA, PFKFB1, TRO, GNL3L, ALAS2, TMEM201, LINC00578, SLC2A5, SLC2A7, LZIC, CTNNBIP1, UQCRBP1, EPN2, LEKR1, LDLRAD3, TVP23C-CDRT4, PRDM16-DT, ACTRT2,
MIR4251, PRAMEF19, LOC391003, PARD3, NOL9, PLEKHG5, TAS1R1, TNFRSF25, ZBTB48, KLHL21, SLC45A1, THAP3, PHF13, VPS13D, PRAMEF11, DNAJC11, APEX2, CA6, PAGE2, ARHGEF16, MEGF6, GRAP, SCARNA23, FJX1, TRIM44,
TMTC1, IL1RAPL2, TCF4, PIK3CD-AS1, CLSTN1, FAAH2, KLF8, POLA1, ARX, RRAGB, MASTL, YME1L1, ACBD5, LRRC37A6P, NPHP4, PRAMEF20, TSPAN9, TMEM132C, LINC01192, SPIN3, PIK3CD, PRDM16, ABI1, PCYT1B, PDHA1,
PAMR1, SLC1A2, ENO1-AS1, ENO1, MTG1, ANKRD26, OVCH1, KLHL42, RORA, SH3KBP1, ADGRG2, MAP3K15, AVPR1B, RUMY1, TMEM51, H6PD, SPIN2B, GNPDA1, PTHLH, SPHK1, UBALD2, RNF14, SLC45A3, ERGIC2, FAR2,
ELK4, LOC284581, SLC26A9, ZACN, EXOC7, CCDC91, PRPSAP1, RNF157-AS1, PM20D1, RAB29, SLC41A1, NUCKS1

Low copy number (76):
MIR1468, GPT2, LSAMP, PDLIM1, PUDP, ARHGEF9, SPTBN4, LINC00092, NLGN4X, NPAS3, EGLN3, GPR33, MIR624, G2E3, LOC100506071, ARHGAP5-AS1, STRN3, SCFD1, COCH, DTD2, HEATR5A, CHCHD4, BLVRB, HECTD1, LINC00707,
PTPRQ, AP4S1, DIO2-AS1, GPR139, MIR4790, EDEM1, PTCHD1-AS, ARHGAP5, PRKD1, ARL8B, SHKBP1, LTBP4, NUBPL, WDR72, PKD1L2, GNAQ, TUSC7, HLA-DRB6, LINC02167, ADAD2, AKAP6, LINC00290, LRRFIP1, MST1L, SIRPB1,
CSGALNACT1, NOTCH2NLA, USP22, SEC22B, CBLN2, CDC42BPA, ANKS1B, LOC100505817, GALNT13, RTTN, ACYP2, DKFZp434L192, NSF, MAGEB6, LOC650226, MAGEB18, VENTXP1, PPP4R3C, LOC400655, CD226, ADGRG4, MAGEB10, DCAF8L1, SESTD1, MDGA2,
TASL
